chromosome/plasmid maintenance: abnormal (sodium chloride)
Saccharomyces cerevisiae S288C, Saccharomyces Genome Database phenotype annotations

Parent terms: is a chromosome/plasmid maintenance: abnormal

Genes whose perturbation gives this phenotype (1):
- MRC1 (chromatin-modulating protein MRC1): reduction of function, classical genetics, osmostress, increased frequency of plasmid loss PMID:23178807
